Organism: Mus musculus
Source: miEAA, GO Annotations indirect mature

microRNAs (102):
- mmu-let-7a-5p
- mmu-let-7b-5p
- mmu-let-7c-5p
- mmu-let-7d-5p
- mmu-let-7e-5p
- mmu-let-7f-5p
- mmu-let-7g-5p
- mmu-let-7i-5p
- mmu-miR-101a-3p
- mmu-miR-1192
- mmu-miR-124-3p
- mmu-miR-132-3p
- mmu-miR-133a-3p
- mmu-miR-136-5p
- mmu-miR-138-5p
- mmu-miR-139-5p
- mmu-miR-146a-5p
- mmu-miR-148a-3p
- mmu-miR-149-5p
- mmu-miR-15a-5p
- mmu-miR-15b-5p
- mmu-miR-17-5p
- mmu-miR-181a-5p
- mmu-miR-185-5p
- mmu-miR-1894-5p
- mmu-miR-1897-5p
- mmu-miR-1901
- mmu-miR-190a-5p
- mmu-miR-1948-3p
- mmu-miR-1960
- mmu-miR-1961
- mmu-miR-19b-3p
- mmu-miR-1a-3p
- mmu-miR-208a-3p
- mmu-miR-208b-3p
- mmu-miR-219a-5p
- mmu-miR-22-3p
- mmu-miR-223-3p
- mmu-miR-24-3p
- mmu-miR-26a-5p
- mmu-miR-296-3p
- mmu-miR-297a-5p
- mmu-miR-298-5p
- mmu-miR-301b-3p
- mmu-miR-302c-3p
- mmu-miR-3057-5p
- mmu-miR-3064-5p
- mmu-miR-3065-5p
- mmu-miR-3085-3p
- mmu-miR-3087-3p
- mmu-miR-30b-5p
- mmu-miR-30e-5p
- mmu-miR-324-3p
- mmu-miR-327
- mmu-miR-329-3p
- mmu-miR-337-3p
- mmu-miR-340-5p
- mmu-miR-344d-3p
- mmu-miR-344e-3p
- mmu-miR-345-3p
- mmu-miR-3470a
- mmu-miR-3473a
- mmu-miR-3473c
- mmu-miR-3473d
- mmu-miR-34b-5p
- mmu-miR-362-3p
- mmu-miR-362-5p
- mmu-miR-369-3p
- mmu-miR-374b-5p
- mmu-miR-375-3p
- mmu-miR-410-3p
- mmu-miR-425-5p
- mmu-miR-466d-5p
- mmu-miR-466f-3p
- mmu-miR-466i-3p
- mmu-miR-466i-5p
- mmu-miR-466k
- mmu-miR-466l-5p
- mmu-miR-471-3p
- mmu-miR-488-3p
- mmu-miR-494-3p
- mmu-miR-495-3p
- mmu-miR-499-5p
- mmu-miR-5101
- mmu-miR-539-5p
- mmu-miR-541-5p
- mmu-miR-568
- mmu-miR-582-5p
- mmu-miR-669b-5p
- mmu-miR-669f-3p
- mmu-miR-674-5p
- mmu-miR-687
- mmu-miR-692
- mmu-miR-706
- mmu-miR-712-5p
- mmu-miR-741-3p
- mmu-miR-758-3p
- mmu-miR-7a-5p
- mmu-miR-7b-5p
- mmu-miR-882
- mmu-miR-9-5p
- mmu-miR-98-5p

microRNA set: cerebellum development (GO:0021549)
